Organism: Sus scrofa
Source: Gene Ontology annotations
Aspect: molecular function
Evidence codes: IEA electronic annotation; ISS sequence or structural similarity

Genes annotated directly (1):
- APTX (aprataxin): enables, IEA; ISS

GO term: DNA-3'-diphospho-5'-guanosine diphosphatase activity
Catalysis of the reaction: a 3'-end 2'-deoxyribonucleotide-3'-diphospho-5'-guanosine-DNA + H2O = a 3'-end 2'-deoxyribonucleotide 3'-phosphate-DNA + GMP + 2 H+.
Identifier: GO:0120108
Synonyms: DNA-3'pp5'G guanylate hydrolase
Parent terms: is a pyrophosphatase activity
